Organism: Macaca mulatta
Source: Gene Ontology annotations
Aspect: biological process
Evidence codes: IEA electronic annotation

Genes annotated directly: involved in, IEA (4):
- IL12A (interleukin 12A)
- FGF10 (fibroblast growth factor 10)
- IL12B (interleukin 12B)
- ZNF335 (zinc finger protein 335)

Further genes annotated to more specific terms (71):
AGER AIF1 ANXA1 BCL2 CCDC88B CCL5 CCR2 CD1D CD209 CD276 CD28 CD320 CD38 CD3E CD40LG CD46 CD6 CD74 CD81 COMMD3 EPHB2 FADD FCRL3 GPR183 HAVCR2
HHLA2 ICOSLG IGF1 IGF2 IGFBP2 IL12RB1 IL15 IL18 IL1A IL1B IL2 IL21 IL23A IL2RA IL6 IL6ST IRS2 JAK2 LEP MAMU-DMA MAMU-E NCK1 NCK2 NCKAP1L NFATC2
PTPN22 PTPRC PYCARD Q9BDM6 RASAL3 SASH3 SHH TFRC TGFBR2 TLR9 TMIGD2 TNFRSF13C TNFSF13B TNFSF4 TNFSF9 TRAF6 TYK2 VAV3 VCAM1 ZP3 ZP4

GO term: positive regulation of lymphocyte proliferation
Any process that activates or increases the rate or extent of lymphocyte proliferation.
Identifier: GO:0050671
Synonyms: up regulation of lymphocyte proliferation; up-regulation of lymphocyte proliferation; upregulation of lymphocyte proliferation
Parent terms: is a positive regulation of mononuclear cell proliferation; is a regulation of lymphocyte proliferation; is a positive regulation of lymphocyte activation
Regulates: positively regulates lymphocyte proliferation
Child terms with annotated genes: positive regulation of B cell proliferation (19); positive regulation of natural killer cell proliferation (4); positive regulation of T cell proliferation (59)
